Organism: Homo sapiens
Source: Harmonizome dataset GeneRIF Biological Term Annotations
Set type: biological term
Association: gene-biological term associations from literature-supported statements describing functions of genes
Measurement: association by literature curation

Genes (15):
CAV1 CDK2AP1 COL4A1 DEFB103B ENG MMP1 MMP10 MMP9 NOS2 PECAM1 S100A7 S100A8 S100A9 TP63 VEGFA

Gene set: gingiva
The tissue that surrounds the necks of teeth and covers the alveolar parts of the jaws; broadly: the alveolar portion of a jaw with its enveloping soft tissues.. The soft tissue surrounding the neck of individual teeth as well as covering the alveolar bone. The tissue is fibrous and continuous with the periodontal ligament and mucosal covering. (Experimental Factor Ontology, EFO_0001925)
